Compound: CHEMBL1088913
Species: Homo sapiens
Database: DSigDB
Evidence: ChEMBL activity

Targets (1):
- CXCR4 (C-X-C motif chemokine receptor 4)
